Gene list: GOBP_INFLAMMATORY_RESPONSE_TO_ANTIGENIC_STIMULUS
Species: Mus musculus
Database: MSigDB 2026.2.Mm, GO biological process
Description: inflammatory response to antigenic stimulus
Exact source: GO:0002437

Members (84):
- Abcc1 (ATP-binding cassette, sub-family C member 1)
- Adcyap1 (adenylate cyclase activating polypeptide 1)
- Ahcy (S-adenosylhomocysteine hydrolase)
- Ak7 (adenylate kinase 7)
- Bdkrb2 (bradykinin receptor, beta 2)
- Btk (Bruton agammaglobulinemia tyrosine kinase)
- C3 (complement component 3)
- Ccr7 (C-C motif chemokine receptor 7)
- Cd24a (CD24a antigen)
- Cd28 (CD28 antigen)
- Cd6 (CD6 antigen)
- Cd68 (CD68 antigen)
- Cd81 (CD81 antigen)
- Cmtm7 (CKLF-like MARVEL transmembrane domain containing 7)
- Cnr1 (cannabinoid receptor 1)
- Cxcr2 (C-X-C motif chemokine receptor 2)
- Cysltr1 (cysteinyl leukotriene receptor 1)
- Elane (elastase, neutrophil expressed)
- Enpp1 (ectonucleotide pyrophosphatase/phosphodiesterase 1)
- Ephb6 (Eph receptor B6)
- Ext1 (exostosin glycosyltransferase 1)
- Fcer1a (Fc receptor, IgE, high affinity I, alpha polypeptide)
- Fcer1g (Fc receptor, IgE, high affinity I, gamma polypeptide)
- Fcgr1 (Fc receptor, IgG, high affinity I)
- Fcgr2b (Fc receptor, IgG, low affinity IIb)
- Fcgr3 (Fc receptor, IgG, low affinity III)
- Fcgr4 (Fc receptor, IgG, low affinity IV)
- Fosl2 (fos-like antigen 2)
- Fut7 (fucosyltransferase 7)
- Gata3 (GATA binding protein 3)
- Gpr17 (G protein-coupled receptor 17)
- Gpx1 (glutathione peroxidase 1)
- Gpx2 (glutathione peroxidase 2)
- Hmgb1 (high mobility group box 1)
- Hmgb2 (high mobility group box 2)
- Icam1 (intercellular adhesion molecule 1)
- Ighe (Immunoglobulin heavy constant epsilon)
- Ighg1 (immunoglobulin heavy constant gamma 1 (G1m marker))
- Ighg2b (immunoglobulin heavy constant gamma 2B)
- Ighg2c (immunoglobulin heavy constant gamma 2C)
- Ighg3 (Immunoglobulin heavy constant gamma 3)
- Il10 (interleukin 10)
- Il12b (interleukin 12b)
- Il20rb (interleukin 20 receptor beta)
- Il25 (interleukin 25)
- Il2ra (interleukin 2 receptor, alpha chain)
- Il31ra (interleukin 31 receptor A)
- Il5ra (interleukin 5 receptor, alpha)
- Kars1 (lysyl-tRNA synthetase 1)
- Kdm6b (KDM1 lysine (K)-specific demethylase 6B)
- Lilrb4a (leukocyte immunoglobulin-like receptor, subfamily B, member 4A)
- Lta (lymphotoxin A)
- Mir155 (microRNA 155)
- Mir21a (microRNA 21a)
- Mir301 (microRNA 301)
- Mkrn2 (makorin, ring finger protein, 2)
- Nlrp6 (NLR family, pyrin domain containing 6)
- Nod2 (nucleotide-binding oligomerization domain containing 2)
- Notch1 (notch 1)
- Notch2 (notch 2)
- Npff (neuropeptide FF-amide peptide precursor)
- Npy (neuropeptide Y)
- Npy1r (neuropeptide Y receptor Y1)
- Npy5r (neuropeptide Y receptor Y5)
- Orm1 (orosomucoid 1)
- Orm2 (orosomucoid 2)
- Orm3 (orosomucoid 3)
- Park7 (Parkinson disease (autosomal recessive, early onset) 7)
- Pla2g2d (phospholipase A2, group IID)
- Pnma1 (paraneoplastic antigen MA1)
- Pomc (pro-opiomelanocortin-alpha)
- Psma1 (proteasome subunit alpha 1)
- Psmb4 (proteasome (prosome, macropain) subunit, beta type 4)
- Rab44 (RAB44, member RAS oncogene family)
- Rasgrp1 (RAS guanyl releasing protein 1)
- Rbpj (recombination signal binding protein for immunoglobulin kappa J region)
- Selenos (selenoprotein S)
- Serpinb9 (serine (or cysteine) peptidase inhibitor, clade B, member 9)
- Spn (sialophorin)
- Tnf (tumor necrosis factor)
- Trem2 (triggering receptor expressed on myeloid cells 2)
- Trex1 (three prime repair exonuclease 1)
- Zfp35 (zinc finger protein 35)
- Zp3 (zona pellucida glycoprotein 3)
